Organism: Homo sapiens
Source: miEAA, NPInter mature

microRNAs (32):
hsa-miR-1252-5p, hsa-miR-1258, hsa-miR-145-3p, hsa-miR-151a-3p, hsa-miR-15b-3p, hsa-miR-16-2-3p, hsa-miR-186-3p, hsa-miR-195-3p, hsa-miR-198, hsa-miR-2861, hsa-miR-3123, hsa-miR-3125, hsa-miR-3133, hsa-miR-3145-3p, hsa-miR-3148, hsa-miR-34a-3p, hsa-miR-369-3p, hsa-miR-370-3p, hsa-miR-374a-3p, hsa-miR-374b-3p, hsa-miR-4291, hsa-miR-486-3p, hsa-miR-493-3p, hsa-miR-532-3p, hsa-miR-548d-3p,
hsa-miR-548l, hsa-miR-577, hsa-miR-590-3p, hsa-miR-649, hsa-miR-889-3p, hsa-miR-922, hsa-miR-935

microRNA set: COX16
